Organism: Homo sapiens
Source: Harmonizome dataset PFOCR Pathway Figure Associations 2024
Set type: pathway
Association: protein-pathway associations extracted from figures in published literature
Measurement: association by literature curation

Genes (9):
- HBEGF (heparin binding EGF like growth factor)
- FOXO1 (forkhead box O1)
- CYP2C9 (cytochrome P450 family 2 subfamily C member 9)
- CCND1 (cyclin D1)
- CYP2C8 (cytochrome P450 family 2 subfamily C member 8)
- BCL2 (BCL2 apoptosis regulator)
- EGFR (epidermal growth factor receptor)
- BAX (BCL2 associated X, apoptosis regulator)
- CYP2J2 (cytochrome P450 family 2 subfamily J member 2)

Gene list: PMC10957658__F4
Membrane receptor mechanism of EET in RCC (Pathway Figure Optical Character Recognition, )
Study: PMC10957658
Link: https://pfocr.wikipathways.org/figures/PMC10957658__F4.html
